Organism: Rattus norvegicus
Source: Reactome, Enrichment Map gene sets
Note: members projected from human orthologs

Genes (10):
Ptgdr Ptgdr2 Ptgdrl Ptger1 Ptger2 Ptger3 Ptger4 Ptgfr Ptgir Tbxa2r

Pathway: Prostanoid ligand receptors
Identifier: 10185433
